# abnormal estrus

Organism: Mus musculus
Source: Mouse Genome Informatics, Mammalian Phenotype annotations of single-gene genotypes

any anomaly or aberrant timing of the phase of the estrous cycle which begins with the ovulation of fully mature oocytes and during which the vulva remains in an extended state with an open vagina, and females are maximally receptive to male advances

Genes whose perturbation gives this phenotype (3):
- Drd2 (dopamine receptor D2): Drd2<tm1Ebo>/Drd2<tm1Ebo> PMID:9247268
- Fshr (follicle stimulating hormone receptor): Fshr<tm1Saco>/Fshr<+> PMID:11089565
- Timp1 (tissue inhibitor of metalloproteinase 1): Timp1<tm1Pds>/Timp1<tm1Pds> PMID:10952938

Further genes annotated to more specific terms (32):
- Taf4b (TATA-box binding protein associated factor 4b)
- Lep (leptin)
- Six6 (sine oculis-related homeobox 6)
- Atm (ataxia telangiectasia mutated)
- Mirc33
- Cdk4 (cyclin dependent kinase 4)
- Gabbr1 (gamma-aminobutyric acid type B receptor subunit 1)
- Nhlh2 (nescient helix loop helix 2)
- Eef2k (eukaryotic elongation factor-2 kinase)
- Lepr (leptin receptor)
- Lhcgr (luteinizing hormone/choriogonadotropin receptor)
- Gclm (glutamate-cysteine ligase, modifier subunit)
- Hoxa5 (homeobox A5)
- Clock (clock circadian regulator)
- Cbs (cystathionine beta-synthase)
- Cdkn1b (cyclin dependent kinase inhibitor 1B)
- Nr2c2 (nuclear receptor subfamily 2, group C, member 2)
- Nr2f2 (nuclear receptor subfamily 2, group F, member 2)
- Uchl1 (ubiquitin carboxy-terminal hydrolase L1)
- Sry (sex determining region of Chr Y)
- Foxa2 (forkhead box A2)
- Rora (RAR-related orphan receptor alpha)
- Gpr149 (G protein-coupled receptor 149)
- Abhd2 (abhydrolase domain containing 2)
- Bmi1 (Bmi1 proto-oncogene, polycomb ring finger)
- Grem2 (gremlin 2, DAN family BMP antagonist)
- Prl (prolactin)
- Tnfaip3 (tumor necrosis factor, alpha-induced protein 3)
- Ddx20 (DEAD box helicase 20)
- Gnrhr (gonadotropin releasing hormone receptor)
- Ptprs (protein tyrosine phosphatase receptor type S)
- Tnf (tumor necrosis factor)

Identifier: MP:0009016
Synonyms: abnormal estrous; abnormal estrous phase; abnormal oestrous
Parent terms: is a abnormal estrous cycle
Child terms with annotated genes: prolonged estrus (17); short estrus (9); absent estrus (7); delayed estrus (2)
